# asymmetric synapse

Organism: Homo sapiens
Source: Harmonizome dataset COMPARTMENTS Curated Protein Localization Evidence Scores
Set type: cellular component
Association: protein-cellular component associations by integrating evidence from manual literature curation
Measurement: association by literature curation

A type of synapse occurring between an axon and a dendritic spine or dendritic shaft. Asymmetric synapses, the most abundant synapse type in the central nervous system, involve axons that contain predominantly spherical vesicles and contain a thickened postsynaptic density. (Gene Ontology, GO_0032279)

Genes (8):
ARFGEF2, GRM7, CHRNA7, ADORA1, CHRFAM7A, CHRM3, CHRM1, GSG1L
